Guide to Pharmacology Chemical Ligands of Receptors
Organism: Homo sapiens
Source: Harmonizome
Chemical ligand-receptor interactions curated by experts

ONO-DI-004: PTGER1
PG-106: MC3R
PBP10: FPR2
L-363 301: SSTR2, SSTR3, SSTR5
CGP 54626A: GABBR1
mirtazapine: ADRA2A, ADRA2B, ADRA2C, HTR2A, HTR2C
  A tetracyclic antidepressant that has formula C17H19N3. (Chemical Entities of Biological Interest Ontology, CHEBI_6950)
arachidonyl-2-chloroethylamide: CNR1
xylazine: ADRA2A, ADRA2B, ADRA2C
brinzolamide: CA1, CA12, CA14, CA7
renzapride: HTR4
(N)methanocarba-UTP: P2RY4
apraclonidine: ADRA2A, ADRA2C
  An imidazoline compound having a 4-amino-2,6-dichloroanilino group at the 2-position. (Chemical Entities of Biological Interest Ontology, CHEBI_2788)
europium-labelled H2 relaxin: RXFP1
NPY-(3-36) (pig): NPY1R, NPY2R, NPY4R, NPY5R
gallamine: CHRM2, CHRNA1
L 755507: ADRB3
apixaban: F10
  A pyrazolopyridine that is 7-oxo-4,5,6,7-tetrahydro-1H-pyrazolo[3,4-c]pyridine-3-carboxamide substituted at position 1 by a 4-methoxyphenyl group and at position 6 by a 4-(2-oxopiperidin-1-yl)phenyl group. It is used for the prevention and treatment of thromboembolic diseases. (Chemical Entities of Biological Interest Ontology, CHEBI_72296)
JNJ-16567083: GRM1
phentolamine: ADRA1A, ADRA1B, ADRA1D, ADRA2A, ADRA2B, ADRA2C
salmeterol: ADRB2
alkyl OMPT: LPAR1, LPAR3
darifenacin: CHRM1, CHRM2, CHRM3, CHRM4, CHRM5
tolvaptan: AVPR1A, AVPR2
metolazone: SLC12A3
I-SAP: TBXA2R
benazepril: ACE
  A benzazepine that has formula C24H28N2O5. (Chemical Entities of Biological Interest Ontology, CHEBI_3011)
MRS1084: ADORA1, ADORA2A
PF-4840154: TRPA1
myristic acid: FFAR1, FFAR4
  A straight-chain, fourteen-carbon, long-chain saturated fatty acid mostly found in milk fat. (Chemical Entities of Biological Interest Ontology, CHEBI_28875)
binodenoson: ADORA1, ADORA2A, ADORA2B, ADORA3
